# adult prothoracic neuromere

Organism: Drosophila melanogaster
Source: Alliance of Genome Resources curated wild-type expression

Anteriormost of the four major neuropils that makes up the adult ventral nerve cord (VNC) (Court et al., 2020). It is mostly composed of the somata and projections of central neurons derived from the prothoracic array of neuroblasts and the axonal projections of sensory afferents from the prothoracic legs and prothorax (Court et al., 2020). It is a bilaterally paired neuropil that exists as two more or less spherical masses (Court et al., 2020). Its anterior boundary defines the anterior extent of the VNC (Court et al., 2020). The posterior boundary can be defined by the extent of the primary neurite projections of the central neurons produced by the prothoracic neuroblasts 0, 3, 6, 11, 21, 20/22 and 23 (Court et al., 2020). Dorsal nerves that directly innervate the neuropil of the prothoracic neuromere (dorsal prothoracic nerve, prosternal nerve, prothoracic chordotonal nerve, prothoracic accessory nerve and ventral prothoracic nerve) emerge closely adjacent to each other in the anteriolateral corner of the prothoracic neuromere and sometimes appear to share a common exit point (Court et al., 2020).

Genes expressed here (1):
- Gr8a (Gustatory receptor 8a): (adult stage, in situ reporter) PMID:36691619

Identifier: FBbt:00110174
Synonyms: adult T1 neuromere; PN; Pro; ProNm
Parent terms: is a prothoracic neuromere; is a adult thoracic neuromere; part of adult prothoracic segment
